reading disorder
Homo sapiens, Rat Genome Database disease ontology annotations

A learning disability involing difficulty reading resulting primarily from neurological factors which affect any part of the reading process.

Identifier: DOID:13365
Synonyms: reading disorders
Parent terms: is a learning disability
Child terms with annotated genes: dyslexia (26)
Evidence codes: IAGP association of genotype and phenotype

Genes annotated directly (1):
- CNTNAP2 (contactin associated protein 2): susceptibility, IAGP PMID:21165691

Further genes annotated to more specific terms (26):
KCNA1, NR2F1, PCDH19, FRMD5, TRMU, TRRAP, DNAAF4, NEXMIF, KCNH1, NCAN, NSD1, DSCAM, ORAI1, PRICKLE2, ANKRD11, KCNB1, SLC6A3, FOXP2, STIM1, DRD4, DNAH11, BRWD3, STX1B, CHRNA4, PHIP,
DCDC2
